Organism: Homo sapiens
Source: Enrichr library Rummagene signatures
Set type: gene sets mined from supplementary tables of open-access papers
Resource: https://rummagene.com/

Labelled down (89):
ABCG2, ADAM10, AMPD1, APOE, APP, APPL1, ATP1A1, ATP1B4, ATP2A2, ATP6V1A, B3GNT5, CA3, CACNA2D1, CALCRL, CAV1, CAV2, CCL4, CCL4L1, CCL4L2, CD34, CD47, CD81, CD9, CDH5, CDK4,
CLTC, COL5A1, CPE, CRK, CXCL12, CYP39A1, DCN, DDOST, DNMT1, EFNA1, EGF, ENPEP, FH, FST, GANAB, GPI, GUCY1B1, GUSB, HIF1A, HMGB1, HMOX1, HSPA5, HYAL2, IL13RA1, ITGB1,
ITGB3, JUP, KIT, LNPEP, LRRK2, MAGED1, MAP3K7, MEF2C, MMP14, MMP2, MSN, MYH2, MYL11, NR3C1, OGT, OXCT1, PPP3CA, PRKAG3, RAMP1, RDX, RELA, RXRG, RYR1, RYR3, SCARB1,
SDHD, SERPING1, SFRP4, SGMS1, SMAD1, SMAD4, ST6GALNAC2, STAT2, TFRC, TGFB1, TYK2, VCAM1, VCL, YWHAZ

Gene list: PMC3102668-pone.0019774.s021.xls-LT6 Vs LT5-down Regulation-Pig Gene Symbol
Study: PMC3102668
